Gene set: Cardiac Muscle Cell Differentiation (GO:0055007)
Species: Homo sapiens
Database: Enrichr library GO Biological Process 2026
Set type: genes annotated to a Gene Ontology biological process
Resource: http://www.geneontology.org/

Genes (28):
- ACVR1 (activin A receptor type 1)
- AKAP13 (A-kinase anchoring protein 13)
- ALPK2 (alpha kinase 2)
- ALPK3 (alpha kinase 3)
- ASB2 (ankyrin repeat and SOCS box containing 2)
- BMP2 (bone morphogenetic protein 2)
- CBY1 (chibby 1, beta catenin antagonist)
- CXADR (CXADR cell adhesion molecule)
- GREM1 (gremlin 1, DAN family BMP antagonist)
- IRX3 (iroquois homeobox 3)
- KDM6B (lysine demethylase 6B)
- LRRC10 (leucine rich repeat containing 10)
- MEF2C (myocyte enhancer factor 2C)
- MESP1 (mesoderm posterior bHLH transcription factor 1)
- MYH11 (myosin heavy chain 11)
- MYH6 (myosin heavy chain 6)
- MYOCD (myocardin)
- NKX2-5 (NK2 homeobox 5)
- NRG1 (neuregulin 1)
- SHOX2 (SHOX homeobox 2)
- SIK1 (salt inducible kinase 1)
- SIRT6 (sirtuin 6)
- SLC8A1 (solute carrier family 8 member A1)
- TCAP (titin-cap)
- TTN (titin)
- VEGFA (vascular endothelial growth factor A)
- WNT3A (Wnt family member 3A)
- WT1 (WT1 transcription factor)
